Organism: Gallus gallus
Source: miEAA, miRBase Chromosomes precursor

microRNAs (14):
gga-mir-1647, gga-mir-6693, gga-mir-6593, gga-mir-6666, gga-mir-1565, gga-mir-7-3, gga-mir-1621, gga-mir-9-1, gga-mir-211, gga-mir-12258, gga-mir-6615, gga-mir-1774, gga-mir-1434, gga-mir-1777

microRNA set: Chromosome 28
